Organism: Homo sapiens
Source: HGNC gene groups

Members (3):
- RBCK1 (RANBP2-type and C3HC4-type zinc finger containing 1)
- RNF31 (ring finger protein 31)
- SHARPIN (SHANK associated RH domain interactor)

Gene group: Linear ubiquitin chain assembly complex
References: PMID:17006537.
Identifier: HGNC group 1390
